# kidney papillary atrophy

Organism: Mus musculus (genes given as human orthologs)
Source: Harmonizome dataset MPO Gene-Phenotype Associations
Set type: phenotype
Association: gene-phenotype associations from phenotyping studies of knockout mice
Measurement: association by various assays depending on phenotype

acquired diminution of the size of the apex (tip) of a renal pyramid associated with wasting as from death and reabsorbtion of cells, diminished cellular proliferation, decreased cellular volume, pressure, ischemia, malnutrition, reduced function or malfunction, or hormonal changes (Mammalian Phenotype Ontology, MP_0011304)

Genes (8):
ACE, AGT, AQP2, CRIM1, FSTL1, NFAT5, REN, SLC12A1

Link: http://www.informatics.jax.org/searches/Phat.cgi?id=MP:0011304
